urinary bladder inflammation
Mus musculus, Mouse Genome Informatics, Mammalian Phenotype annotations of single-gene genotypes

local accumulation of fluid, plasma proteins, and leukocytes in the urinary bladder

Identifier: MP:0009646
Synonyms: cystitis
Parent terms: is a abnormal urinary bladder physiology; is a renal/urinary system inflammation

Genes whose perturbation gives this phenotype (10):
- Ahr (aryl-hydrocarbon receptor): Ahr<tm1Yfk>/Ahr<tm1Yfk> PMID:22232670
- Cd209b (CD209b antigen): Cd209b<tm1.1Cfg>/Cd209b<tm1.1Cfg> PMID:31998663
- Chrna3 (cholinergic receptor, nicotinic, alpha polypeptide 3): Chrna3<tm1Bay>/Chrna3<tm1Bay> PMID:10318955
- Esr2 (estrogen receptor 2 (beta)): Esr2<tm1Unc>/Esr2<tm1Unc> PMID:17522255
- Grhpr (glyoxylate reductase/hydroxypyruvate reductase): Grhpr<Gt(OST383093)Lex>/Grhpr<Gt(OST383093)Lex> PMID:22189945
- Gstk1 (glutathione S-transferase kappa 1): Gstk1<tm1Pgb>/Gstk1<tm1Pgb> PMID:21826057
- Mep1a (meprin 1 alpha): Mep1a<tm1Bond>/Mep1a<tm1Bond> PMID:18971209
- Scara5 (scavenger receptor class A, member 5): Scara5<tm1Ktry>/Scara5<tm1Ktry> PMID:23499552
- Slc33a1 (solute carrier family 33 (acetyl-CoA transporter), member 1): Slc33a1<tm1.1Lpu>/Slc33a1<+> PMID:24828632
- Upk1a (uroplakin 1A): Upk1a<em2Mgef>/Upk1a<em2Mgef> PMID:36042152
